Gene list: valine leucine and isoleucine biosynthesis
Species: Homo sapiens
Database: Harmonizome dataset KEGG Pathways
Set type: pathway
Association: protein-pathway associations from curated pathways
Measurement: association by literature curation

Genes (12):
- BCAT1 (branched chain amino acid transaminase 1)
- BCAT2 (branched chain amino acid transaminase 2)
- HACL2 (2-hydroxyacyl-CoA lyase 2)
- IARS1 (isoleucyl-tRNA synthetase 1)
- IARS2 (isoleucyl-tRNA synthetase 2, mitochondrial)
- LARS1 (leucyl-tRNA synthetase 1)
- LARS2 (leucyl-tRNA synthetase 2, mitochondrial)
- PDHA1 (pyruvate dehydrogenase E1 subunit alpha 1)
- PDHA2 (pyruvate dehydrogenase E1 subunit alpha 2)
- PDHB (pyruvate dehydrogenase E1 subunit beta)
- VARS1 (valyl-tRNA synthetase 1)
- VARS2 (valyl-tRNA synthetase 2, mitochondrial)
